Organism: Danio rerio
Source: ZFIN single-gene phenotypes, by affected structure or process
Aspect: biological process

Genes whose perturbation gives this phenotype (8):
- ccm2 (CCM2 scaffold protein): (decreased process quality) ccm2<m201/m201>; s940Tg ZDB-PUB-180125-6
- fn1b (fibronectin 1b): (decreased process quality) fn1b<sa553/sa553> ZDB-PUB-160526-6; (decreased process quality) AB + MO3-fn1b ZDB-PUB-160526-6
- itga5 (integrin subunit alpha 5): (decreased occurrence) itga5<kt451/kt451> ZDB-PUB-190113-21
- klf2a (KLF transcription factor 2a): (decreased process quality) klf2a<ig4/ig4>; rk8Tg; ubs3Tg ZDB-PUB-160526-6
- krit1 (KRIT1 ankyrin repeat containing): (decreased process quality) krit1<ty219c/ty219c> ZDB-PUB-180125-6
- myh6 (myosin, heavy chain 6, cardiac muscle, alpha): (process quality) myh6<s812/s812>; ia5Tg; s849Tg ZDB-PUB-140808-4
- npnta (nephronectin a): (disrupted) WT + MO2-npnta ZDB-PUB-111011-3
- spaw (southpaw): (process quality) spaw<s457/s457>; ia5Tg ZDB-PUB-140808-4

Further genes annotated to more specific terms (12):
sox9b, ugdh, has2, fzd9b, wnt9a, tnnt2a, egr3, pdlim7, gata2a, tbx5a, tmsb4x, cemip2

Phenotype: atrioventricular valve morphogenesis
The process in which the structure of the atrioventricular valve is generated and organized.
Identifier: GO:0003181
Synonyms: AV valve morphogenesis
Parent terms: is a heart valve morphogenesis; part of atrioventricular valve development
Child terms with annotated genes: atrioventricular valve formation (13)
